Organism: Homo sapiens
Source: miEAA, miRPathDB Reactome mature

microRNAs (5):
- hsa-miR-1180-3p
- hsa-miR-200c-5p
- hsa-miR-550a-3p
- hsa-miR-6508-5p
- hsa-miR-8067

microRNA set: RNA Polymerase II HIV Promoter Escape
